Organism: Sus scrofa
Source: Gene Ontology annotations
Aspect: biological process
Evidence codes: IBA biological aspect of ancestor; IC inferred by curator

Genes annotated directly (4):
- CES1 (carboxylesterase 1): involved in, IBA
- LOC100736962 (liver carboxylesterase): involved in, IBA
- PCCA (propionyl-CoA carboxylase subunit alpha): involved in, IC PMID:13752080
- PCCB (propionyl-CoA carboxylase subunit beta): involved in, IC PMID:13752080

Further genes annotated to more specific terms (1):
ACADS

GO term: short-chain fatty acid catabolic process
The chemical reactions and pathways resulting in the breakdown of a short-chain fatty acid. A short-chain fatty acid has an aliphatic tail containing fewer than 6 carbons.
Identifier: GO:0019626
Synonyms: short-chain fatty acid breakdown; short-chain fatty acid catabolism; short-chain fatty acid degradation
Parent terms: is a fatty acid catabolic process; is a short-chain fatty acid metabolic process
Child terms with annotated genes: butyrate catabolic process (1)
